fatty acid biosynthetic process
Homo sapiens, Harmonizome dataset GO Biological Process Annotations 2023

The chemical reactions and pathways resulting in the formation of a fatty acid, any of the aliphatic monocarboxylic acids that can be liberated by hydrolysis from naturally occurring fats and oils. Fatty acids are predominantly straight-chain acids of 4 to 24 carbon atoms, which may be saturated or unsaturated; branched fatty acids and hydroxy fatty acids also occur, and very long chain acids of over 30 carbons are found in waxes. (Gene Ontology, GO_0006633)

Link: http://amigo.geneontology.org/amigo/term/GO_0006633
Set type: biological process
Association: gene-biological process associations from curated gene annotations
Measurement: association by literature curation

Genes (66):
- ABCD1 (ATP binding cassette subfamily D member 1)
- ABCD3 (ATP binding cassette subfamily D member 3)
- ABHD1 (abhydrolase domain containing 1)
- ABHD2 (abhydrolase domain containing 2, acylglycerol lipase)
- ABHD3 (abhydrolase domain containing 3, phospholipase)
- ACACA (acetyl-CoA carboxylase alpha)
- ACACB (acetyl-CoA carboxylase beta)
- ACLY (ATP citrate lyase)
- ACOT7 (acyl-CoA thioesterase 7)
- ACSBG1 (acyl-CoA synthetase bubblegum family member 1)
- ACSBG2 (acyl-CoA synthetase bubblegum family member 2)
- ACSF3 (acyl-CoA synthetase family member 3)
- ACSM1 (acyl-CoA synthetase medium chain family member 1)
- ACSM2A (acyl-CoA synthetase medium chain family member 2A)
- ACSM2B (acyl-CoA synthetase medium chain family member 2B)
- ACSM3 (acyl-CoA synthetase medium chain family member 3)
- ACSM4 (acyl-CoA synthetase medium chain family member 4)
- ACSM5 (acyl-CoA synthetase medium chain family member 5)
- ACSM6 (acyl-CoA synthetase medium chain family member 6)
- ALOX15 (arachidonate 15-lipoxygenase)
- ALOX5 (arachidonate 5-lipoxygenase)
- ASAH2 (N-acylsphingosine amidohydrolase 2)
- CBR4 (carbonyl reductase 4)
- CYP1A1 (cytochrome P450 family 1 subfamily A member 1)
- CYP1A2 (cytochrome P450 family 1 subfamily A member 2)
- CYP2C8 (cytochrome P450 family 2 subfamily C member 8)
- CYP2C9 (cytochrome P450 family 2 subfamily C member 9)
- CYP2D7 (cytochrome P450 family 2 subfamily D member 7 (gene/pseudogene))
- CYP2E1 (cytochrome P450 family 2 subfamily E member 1)
- CYP3A4 (cytochrome P450 family 3 subfamily A member 4)
- DECR2 (2,4-dienoyl-CoA reductase 2)
- DEGS1 (delta 4-desaturase, sphingolipid 1)
- ELOVL1 (ELOVL fatty acid elongase 1)
- ELOVL2 (ELOVL fatty acid elongase 2)
- ELOVL3 (ELOVL fatty acid elongase 3)
- ELOVL4 (ELOVL fatty acid elongase 4)
- ELOVL5 (ELOVL fatty acid elongase 5)
- ELOVL6 (ELOVL fatty acid elongase 6)
- ELOVL7 (ELOVL fatty acid elongase 7)
- FADS1 (fatty acid desaturase 1)
- FADS3 (fatty acid desaturase 3)
- FASN (fatty acid synthase)
- GPX4 (glutathione peroxidase 4)
- GSTM4 (glutathione S-transferase mu 4)
- HACD1 (3-hydroxyacyl-CoA dehydratase 1)
- HACD2 (3-hydroxyacyl-CoA dehydratase 2)
- HACD3 (3-hydroxyacyl-CoA dehydratase 3)
- HACD4 (3-hydroxyacyl-CoA dehydratase 4)
- HSD17B8 (hydroxysteroid 17-beta dehydrogenase 8)
- HTD2 (hydroxyacyl-thioester dehydratase type 2)
- LCP1 (lymphocyte cytosolic protein 1)
- LIAS (lipoic acid synthetase)
- LIPC (lipase C, hepatic type)
- LTC4S (leukotriene C4 synthase)
- MCAT (malonyl-CoA-acyl carrier protein transacylase)
- MLYCD (malonyl-CoA decarboxylase)
- NDUFAB1 (NADH:ubiquinone oxidoreductase subunit AB1)
- OLAH (oleoyl-ACP hydrolase)
- OXSM (3-oxoacyl-ACP synthase, mitochondrial)
- PLA2G1B (phospholipase A2 group IB)
- PLA2G2C (phospholipase A2 group IIC)
- SCD (stearoyl-CoA desaturase)
- SCD5 (stearoyl-CoA desaturase 5)
- TECR (trans-2,3-enoyl-CoA reductase)
- TECRL (trans-2,3-enoyl-CoA reductase like)
- XBP1 (X-box binding protein 1)
